Relations of Homo sapiens LTBR in curated interaction databases, through Pathway Commons

LTBR interacts with ARHGEF18 (IntAct/BioGRID) [PMID 26186194, 28514442, 33961781]; BIRC2 (BIND/IntAct/BioGRID/HPRD) [PMID 12571250, 26186194, 28514442, 33961781]; BIRC3 (BioGRID/HPRD) [PMID 12571250, 33961781]; BLZF1 (IntAct/BioGRID) [PMID 26186194, 28514442, 33961781]; CCDC112 (IntAct/BioGRID) [PMID 26186194, 28514442, 33961781]; CCDC121 (IntAct/BioGRID) [PMID 26186194, 28514442, 33961781]; CCDC77 (IntAct/BioGRID) [PMID 26186194, 28514442, 33961781]; CCDC93 (IntAct/BioGRID) [PMID 26186194, 28514442, 33961781]; CCHCR1 (IntAct/BioGRID) [PMID 26186194, 28514442, 33961781]; CD320 (IntAct/BioGRID) [PMID 28514442, 33961781]; CDC42 (BioGRID) [PMID 31871319]; CEP120 (IntAct/BioGRID) [PMID 26186194, 28514442, 33961781]; CEP131 (IntAct/BioGRID) [PMID 26186194, 28514442, 33961781]; CEP78 (IntAct/BioGRID) [PMID 28514442, 33961781]; CEP95 (IntAct/BioGRID) [PMID 26186194, 28514442, 33961781]; CFAP263 (IntAct/BioGRID) [PMID 26186194, 28514442, 33961781]; CISD2 (IntAct/BioGRID) [PMID 26186194, 28514442, 33961781]; CSNK1E (BioGRID) [PMID 26186194, 33961781]; CTU1 (BioGRID) [PMID 26186194]; DEAF1 (IntAct) [PMID 20732415]; DIABLO (BIND/BioGRID/HPRD) [PMID 12571250, 33961781]; EGFL7 (BioGRID) [PMID 26186194]; EHHADH (IntAct) [PMID 32296183]; FGFR1 (BioGRID) [PMID 26186194]; GNPDA2 (BioGRID) [PMID 33961781].
LTBR interacts with HDAC5 (IntAct/BioGRID) [PMID 26186194, 28514442, 33961781]; HES1 (BioGRID) [PMID 21988832]; HGS (IntAct/BioGRID) [PMID 26186194, 28514442, 33961781]; HNRNPH1 (BioGRID) [PMID 26760575]; HNRNPL (BioGRID) [PMID 28611215]; IFT81 (IntAct/BioGRID) [PMID 26186194, 28514442, 33961781]; IKBKG (IntAct/BioGRID) [PMID 26186194, 28514442, 33961781]; IQCB1 (IntAct/BioGRID) [PMID 26186194, 28514442, 33961781]; LTA (DIP) [PMID 8171323]; LTB (HPRD) [PMID 7916655]; MAP4K4 (IntAct/BioGRID) [PMID 26186194, 28514442, 33961781]; MAP7D1 (IntAct/BioGRID) [PMID 26186194, 28514442, 33961781]; MGA (BioGRID) [PMID 26186194, 33961781]; MKI67 (IntAct/BioGRID) [PMID 26186194, 28514442, 33961781]; MTNR1B (IntAct/BioGRID) [PMID 26514267]; NBR1 (IntAct/BioGRID) [PMID 26186194, 28514442]; NFKB2 (IntAct) [PMID 20818435]; ODF2 (IntAct/BioGRID) [PMID 26186194, 28514442, 33961781]; PLK1 (IntAct/BioGRID) [PMID 26186194, 28514442]; POLRMT (IntAct/BioGRID) [PMID 26186194, 28514442, 33961781]; POM121 (IntAct/BioGRID) [PMID 26186194, 28514442, 33961781]; POM121C (BioGRID) [PMID 26186194, 28514442, 33961781]; PRC1 (IntAct/BioGRID) [PMID 26186194, 28514442, 33961781]; PTPRF (BioGRID) [PMID 33961781]; RABAC1 (IntAct/BioGRID) [PMID 32296183].
LTBR interacts with RBCK1 (IntAct/BioGRID) [PMID 26186194, 28514442, 33961781]; RFT1 (BioGRID) [PMID 26186194]; RHOA (BioGRID) [PMID 31871319]; RHOJ (BioGRID) [PMID 31871319]; RNF114 (IntAct/BioGRID) [PMID 28514442]; RNF166 (IntAct/BioGRID) [PMID 26186194, 28514442, 33961781]; RNF31 (IntAct/BioGRID) [PMID 26186194, 28514442, 33961781]; SDCBP (IntAct/BioGRID) [PMID 26186194, 28514442, 33961781]; SHARPIN (IntAct/BioGRID) [PMID 26186194, 28514442, 33961781]; SKI (IntAct/BioGRID) [PMID 26186194, 28514442, 33961781]; SLTM (IntAct/BioGRID) [PMID 26186194, 28514442]; SPATS2 (IntAct/BioGRID) [PMID 26186194, 28514442, 33961781]; SPATS2L (IntAct/BioGRID) [PMID 26186194, 28514442, 33961781]; SPC25 (IntAct/BioGRID) [PMID 26186194, 28514442, 33961781]; TAOK2 (IntAct/BioGRID) [PMID 26186194, 28514442, 33961781]; TBC1D31 (IntAct/BioGRID) [PMID 26186194, 28514442, 33961781]; TCHP (IntAct/BioGRID) [PMID 26186194, 28514442, 33961781]; TGOLN2 (BioGRID) [PMID 35696571]; THAP3 (IntAct/BioGRID) [PMID 26186194, 28514442, 33961781]; TIGD5 (IntAct/BioGRID) [PMID 26186194, 28514442]; TNF (DIP) [PMID 8171323]; TNFRSF10B (IntAct/BioGRID) [PMID 26186194, 28514442, 33961781]; TNFSF14 (IntAct/BioGRID/HPRD) [PMID 10318773, 10799510, 12571250, 26977880]; TNIK (IntAct/BioGRID) [PMID 26186194, 28514442, 33961781]; TRAF1 (IntAct/BioGRID) [PMID 9162022, 26186194, 28514442, 33961781].
LTBR interacts with TRAF2 (BIND/IntAct/BioGRID/HPRD) [PMID 9162022, 10799510, 12169272, 12571250, 14517219, 20348096 and 4 more]; TRAF3 (BIND/IntAct/DIP/BioGRID/HPRD) [PMID 7859281, 9122217, 9162022, 9388227, 10799510, 12571250 and 6 more]; TRAF4 (BioGRID/HPRD) [PMID 9626059]; TRAF5 (BioGRID/HPRD) [PMID 8663299, 9162022, 9511754, 10799510, 14517219]; TRIM25 (BioGRID) [PMID 29117863]; TRIM37 (BioGRID) [PMID 11279055]; TRIM4 (IntAct/BioGRID) [PMID 26186194, 28514442, 33961781]; UBB (IntAct/BioGRID) [PMID 26186194, 28514442, 33961781]; VAPA (IntAct/BioGRID) [PMID 26186194, 28514442, 33961781]; VAPB (BioGRID) [PMID 26186194]; ZC3H3 (IntAct/BioGRID) [PMID 26186194, 28514442, 33961781]; ZMYM6 (BioGRID) [PMID 26186194]; ZMYND11 (IntAct/BioGRID) [PMID 20732415]; ZNF724 (IntAct/BioGRID) [PMID 26186194, 28514442, 33961781]; ZNF865 (IntAct/BioGRID) [PMID 26186194, 28514442, 33961781]; ZWINT (IntAct/BioGRID) [PMID 26186194, 28514442, 33961781].
LTBR is in a complex with LTA (CORUM) [PMID 9122217]; LTB (CORUM) [PMID 9122217].